GO term: attachment of GPI anchor to protein
Species: Canis lupus familiaris
Database: Gene Ontology annotations
Description: A transamidation reaction that results in the cleavage of the polypeptide chain and the concomitant transfer of the GPI anchor to the newly formed carboxy-terminal amino acid of the anchored protein. The cleaved C-terminal contains the C-terminal GPI signal sequence of the newly synthesized polypeptide chain.
Identifier: GO:0016255
Parent terms: is a protein maturation; part of GPI anchored protein biosynthesis
Aspect: biological process
Evidence codes: IBA biological aspect of ancestor; IEA electronic annotation

Genes annotated directly (1):
- GPAA1 (glycosylphosphatidylinositol anchor attachment 1): involved in, IBA; IEA

Genes annotated directly: involved in, IEA; IBA (4):
PIGK, PIGS, PIGT, PIGU
